Organism: Homo sapiens
Source: Enrichr library DisGeNET
Set type: genes associated with a disease
Resource: https://www.disgenet.org

Genes (11):
- CCNQ (cyclin Q)
- DACT1 (dishevelled binding antagonist of beta catenin 1)
- FREM1 (FRAS1 related extracellular matrix 1)
- IL10RB (interleukin 10 receptor subunit beta)
- KIF7 (kinesin family member 7)
- MKKS (MKKS centrosomal shuttling protein)
- MNX1 (motor neuron and pancreas homeobox 1)
- RECQL4 (RecQ like helicase 4)
- SALL1 (spalt like transcription factor 1)
- SALL4 (spalt like transcription factor 4)
- UBR1 (ubiquitin protein ligase E3 component n-recognin 1)

Set: Rectovaginal Fistula
